Fanconi anemia complementation group E
Xenopus laevis, Alliance of Genome Resources disease annotations

A Fanconi anemia that has material basis in homozygous mutation in the FANCE gene on chromosome 6p22-p21.

Identifier: DOID:0111084
Synonyms: FACE; FANCE; FANCE-RELATED CONDITION
Parent terms: is a autosomal recessive disease; is a Fanconi anemia
Evidence codes: IEA electronic annotation

Associated genes (1):
- fance.L (FA complementation group E L homeolog): implicated via orthology, IEA based on FANCE (Hsa)
